Organism: Bos taurus
Source: Gene Ontology annotations
Aspect: molecular function
Evidence codes: IBA biological aspect of ancestor; IEA electronic annotation; ISS sequence or structural similarity

Genes annotated directly (1):
- SEPHS1 (selenophosphate synthetase 1): enables, IEA; ISS; IBA

GO term: selenide, water dikinase activity
Catalysis of the reaction: ATP + H2O + hydrogen selenide = AMP + 3 H+ + phosphate + selenophosphorate.
Identifier: GO:0004756
Synonyms: selenophosphate synthase activity
Parent terms: is a kinase activity; is a phosphotransferase activity, paired acceptors
